# NCAM signaling for neurite out-growth

Organism: Rattus norvegicus
Source: Reactome, Enrichment Map gene sets
Note: members projected from human orthologs

Genes (26):
- Ptpra (protein tyrosine phosphatase, receptor type, A)
- Mapk1 (mitogen activated protein kinase 1)
- Col4a2 (collagen type IV alpha 2 chain)
- St8sia4 (ST8 alpha-N-acetyl-neuraminide alpha-2,8-sialyltransferase 4)
- Fyn (FYN proto-oncogene, Src family tyrosine kinase)
- Sptbn2 (spectrin, beta, non-erythrocytic 2)
- Nras (NRAS proto-oncogene, GTPase)
- Grb2 (growth factor receptor bound protein 2)
- Col4a5 (collagen type IV alpha 5 chain)
- Rps6ka5 (ribosomal protein S6 kinase A5)
- Sptan1 (spectrin, alpha, non-erythrocytic 1)
- Mapk3 (mitogen activated protein kinase 3)
- Spta1 (spectrin, alpha, erythrocytic 1)
- Col4a3 (collagen type IV alpha 3 chain)
- Hras (HRas proto-oncogene, GTPase)
- Ptk2 (protein tyrosine kinase 2)
- Ncam1 (neural cell adhesion molecule 1)
- Sptb (spectrin, beta, erythrocytic)
- Sptbn4 (spectrin, beta, non-erythrocytic 4)
- Sptbn5 (spectrin, beta, non-erythrocytic 5)
- Col4a1 (collagen type IV alpha 1 chain)
- Sptbn1 (spectrin, beta, non-erythrocytic 1)
- St8sia2 (ST8 alpha-N-acetyl-neuraminide alpha-2,8-sialyltransferase 2)
- Col4a4 (collagen type IV alpha 4 chain)
- Sos1 (SOS Ras/Rac guanine nucleotide exchange factor 1)
- Kras (KRAS proto-oncogene, GTPase)

Identifier: 10185027
